# mitochondrial ribosome assembly

Organism: Dictyostelium discoideum
Source: Gene Ontology annotations
Aspect: biological process
Evidence codes: IBA biological aspect of ancestor

The aggregation, arrangement and bonding together of the mitochondrial ribosome and of its subunits.

Genes annotated directly (1):
- DDB_G0288135 (neugrin domain-containing protein): involved in, IBA

Further genes annotated to more specific terms (3):
DDB_G0295715, DDB_G0293938, DDB_G0268990

Identifier: GO:0061668
Parent terms: is a ribosome assembly
Child terms with annotated genes: mitochondrial large ribosomal subunit assembly (3)
